Disease: Platelet Glycoprotein IV Deficiency
Species: Homo sapiens
Database: DisGeNET, all sources
UMLS: C1842090
Class: Disease or Syndrome

Score 0.3 or more (1):
- CD36 (CD36 molecule (CD36 blood group))

Score below 0.1, mostly text-mined (13):
ABCA1 ACTB CNN1 COL1A1 DPP4 EFNB2 HDAC2 CCL2 SIX1 TGFB1 TLR4 NAAA ATAD1
